# head development (GO:0060322)

Organism: Drosophila melanogaster
Source: FlyEnrichr library GO Biological Process GeneRIF Predicted zscore
Set type: genes predicted for the term from their co-expression with genes already linked to it

Genes (52):
JIL-1, Pc, hang, wdb, RhoGAPp190, Mkk4, DIP2, Pka-C1, H, Nup153, brat, nej, skd, Psi, mnb, Trf2, east, RasGAP1, Gug, sstn, toy, chif, DCP2, Set8, spen,
Wnt5, Tlk, pum, CtBP, chn, EcR, PDZ-GEF, Pak, fs(1)h, rno, elav, Sirt1, rin, jing, Taf4, Mrtf, da, Deaf1, E(bx), Crtc, ADD1, Sxl, enok, Acn, CHES-1-like,
mahe, Unr
